small GTPase binding
Drosophila melanogaster, Gene Ontology annotations

Binding to a small monomeric GTPase.

Identifier: GO:0031267
Parent terms: is a GTPase binding
Aspect: molecular function
Evidence codes: IBA biological aspect of ancestor; IDA direct assay; IEA electronic annotation; IMP mutant phenotype; IPI physical interaction; ISS sequence or structural similarity

Genes annotated directly (67):
- Crag (Calmodulin-binding protein related to a Rab3 GDP/GTP exchange protein): enables, IPI with Rab11 PMID:23226104
- CG8578 (uncharacterized protein): enables, IPI with Rab6 PMID:25453831
- Sec71 (Secretory 71): enables, IPI with Arl1 PMID:22291037
- Plekhm1 (Pleckstrin homology and RUN domain containing M1): enables, IPI with Rab7 PMID:28483915
- PDZ-GEF (PDZ domain-containing guanine nucleotide exchange factor): enables, IPI with Rap1 PMID:17846121
- Rich (RIC1 homolog): enables, IPI with Rab6 PMID:21835342
- spartin (spartin): enables, IPI with Rab18 PMID:25453831
- CG31064 (uncharacterized protein): enables, IPI with Rab4 PMID:25453831
- GEFmeso (Guanine nucleotide exchange factor in mesoderm): enables, IDA PMID:16581976; IBA
- ca (claret): enables, IPI with Rab32 PMID:15289618
- CG32485 (uncharacterized protein): enables, IPI with Rab2 PMID:25453831
- CG6607 (uncharacterized protein): enables, IPI with Rab5 PMID:25453831
- Rbpn-5 (Rabaptin-5): enables, IPI with Rab5 PMID:24104056
- Lrrk (Leucine-rich repeat kinase): enables, IPI with Rab5 PMID:22171073; IPI with Rab7 PMID:22171073; IPI with Rab18 PMID:25453831
- Pak3 (Pak3): enables, IPI with Rac1 PMID:15777717; IPI with Rac2 PMID:15777717
- prd1 (pruning defect 1): enables, IPI with Rab39 PMID:25453831
- Whamy (WHAMM and JMY related): enables, IPI with Rac1 PMID:26675239; IBA
- Gmap (Golgi microtubule-associated protein): enables, IPI with Rab2 PMID:19001129; IBA
- cno (canoe): enables, IPI with Rap1 PMID:17846121
- rau (rau): enables, IPI with Ras85D PMID:24194583
- Pi3K68D (Phosphatidylinositol 3-kinase 68D): enables, IPI with Rab21 PMID:22648168
- Golgin104 (Golgin 104): enables, IPI with Rab2 PMID:25453831; IBA
- Sec15 (Secretory 15): enables, IPI with Rab11 PMID:16224820
- Vps39 (Vacuolar protein sorting 39): enables, IPI with Rab2 PMID:25453831; IPI with Rab2 PMID:28483915; IBA
- GCC185 (GRIP and coiled-coil domain containing 185 kDa): enables, IPI with Arl1, Rab2, Rab30 PMID:19001129; IPI with Rab2 PMID:24610947
- TBC1D5 (TBC1 domain family member 5): enables, IPI with Rab18 PMID:25453831; IPI with Rab6 PMID:25453831
- Sec5 (Secretory 5): enables, IPI with Rab11 PMID:15897260; IPI with Rab30 PMID:25453831
- RacGAP84C (Rac GTPase activating protein at 84C): enables, IPI with Rac1, Cdc42, Cdc42 PMID:11468292
- IKKepsilon (I-kappaB kinase epsilon): enables, IPI with Rab30 PMID:25453831
- GM130 (Golgi matrix protein 130 kD): enables, IPI with Rab30, Rab1 PMID:19001129; IPI with Rab9 PMID:25453831
- garz (gartenzwerg): enables, IPI with Rab1 PMID:28100664
- dia (diaphanous): enables, IMP PMID:23853710; IEA
- Rlip (Ral interacting protein): enables, IPI with Rala PMID:12529414; IPI with Rala PMID:14516694; IEA
- RhoGAP68F (Rho GTPase activating protein at 68F): enables, IPI with Rab4 PMID:25617722
- Gga (Golgi-localized, gamma-adaptin ear containing, ARF binding protein): enables, IEA; IBA
- hook (hook): enables, IPI with Rab5 PMID:25453831
- Rgl (Ral guanine nucleotide dissociation stimulator-like): enables, IPI with Ras85D, Ras64B, Rap1 PMID:12529414
- rod (rough deal): enables, IPI with Rab18 PMID:25453831; IBA
- pbl (pebble): enables, IPI with Rho1 PMID:10485851
- plx (pollux): enables, IPI with Rab19 PMID:25453831
- GCC88 (GRIP and coiled-coil domain containing 88 kDa): enables, IPI with Rab2, Rab19, Rab6, Rab30 PMID:19001129
- ema (endosomal maturation defective): enables, IPI with Rab39 PMID:25453831
- RhoGAP18B (Rho GTPase activating protein at 18B): enables, IPI with Rac1 PMID:26366560; IPI with Cdc42 PMID:26366560; IPI with Rho1 PMID:26366560
- Zw10 (Zeste-white 10): enables, IPI with Rab18 PMID:25453831
- sau (sauron): enables, IPI with Rab5 PMID:24786584; IPI with Rab11 PMID:24786584; IPI with Rab1 PMID:28100664
- mbt (mushroom bodies tiny): enables, IPI with Cdc42 PMID:12490550
- Tmf (TATA element modulatory factor): enables, ISS PMID:15128430
- Tbc1d15-17 (TBC1 domain family member 15/17): enables, IPI with Rab5 PMID:25453831
- Sbf (SET domain binding factor): enables, IPI with Rab11, Rab21 PMID:22648168
- Rip11 (Rab11 interacting protein): enables, IPI with Rab11 PMID:22778279; IEA
- Atg6 (Autophagy-related 6): enables, IDA (has input Rab18) PMID:32248620
- Vps35 (Vacuolar protein sorting 35): enables, IPI with Rab7, Rab9 PMID:23322046; IDA PMID:28482024
- spri (sprint): enables, IPI with Ras85D PMID:16054027; IBA
- Evi5 (Ecotropic viral integration site 5): enables, IPI with Rab11 PMID:22778279; IPI with Rab6 PMID:25453831; IEA
- BicD (Bicaudal D): enables, IPI with Rab30 PMID:19001129; IPI with Rab2 PMID:25453831; IPI with Rab39 PMID:25453831; IPI with Rab30 PMID:25453831
- CG9590 (uncharacterized protein): enables, IPI with Rab2 PMID:25453831
- Golgin97 (Golgin 97): enables, IPI with Arl1, Rab19, Rab6, Rab30 PMID:19001129
- Pak (p21-activated kinase): enables, IPI with Rac1 PMID:8628256; IPI with Cdc42 PMID:8628256
- Magi (magi): enables, IPI with Rala PMID:14516694
- CG32066 (uncharacterized protein): enables, IDA (has input Rac1) PMID:39453414; IEA
- pns (pinstripe): enables, IEA; IBA
- Vps52 (Vacuolar protein sorting 52): enables, IPI with Rab4 PMID:25453831
- Rbsn-5 (Rabenosyn-5): enables, IPI with Rab5 PMID:18685079
- tamo (tamo): enables, IPI with Ran PMID:12653959; IPI with Ran-like PMID:12653959
- Rph (Rabphilin): enables, IPI with Rab27 PMID:14722103; IEA
- Golgin245 (Golgin-245): enables, IPI with Arl1, Rab2, Rab30 PMID:19001129; IBA
- Frl (Formin-like): enables, IPI with Cdc42 PMID:26801180; IEA

Genes annotated directly: enables, IBA (17):
Gapvd1 CG43737 GAPcenA Rilpl spg Ehbp1 mbc Actn3 MICAL-like Als2 CG9135 Rab3-GAP Rabex-5 RanGAP WASp Git Vrp1

Genes annotated directly: enables, IEA (28):
Arts, Cyfip, Ipo9, Cse1, Gas8, DAAM, CG8219, Tnpo-SR, mwh, emb, Ranbp16, Apl, Ntf-2, Impbeta11, Rim, Ranbp21, Tnpo, Rok, ebo, msk, CG4645, btsz, Fs(2)Ket, Ntf-2r, cdm,
Spec2, Fife, Pkn

Genes annotated directly: enables, ISS (4):
Golgin84, Rab3GAP1, RanBPM, CG1116
